# MP_ABSENT_URETER

Organism: Mus musculus
Source: MSigDB 2026.2.Mm, Mammalian Phenotype Ontology

missing the tube that conducts the urine from the renal pelvis to the bladder

Members (19):
- Axin1 (axin 1)
- Ctnnbip1 (catenin beta interacting protein 1)
- Emx2 (empty spiracles homeobox 2)
- Eya1 (EYA transcriptional coactivator and phosphatase 1)
- Fmn1 (formin 1)
- Gdf11 (growth differentiation factor 11)
- Gdnf (glial cell line derived neurotrophic factor)
- Gfra1 (glial cell line derived neurotrophic factor family receptor alpha 1)
- Grem1 (gremlin 1, DAN family BMP antagonist)
- Ilk (integrin linked kinase)
- Itga8 (integrin alpha 8)
- Lama5 (laminin, alpha 5)
- Lhx1 (LIM homeobox protein 1)
- Mybphl (myosin binding protein H-like)
- Npnt (nephronectin)
- Pax2 (paired box 2)
- Ret (ret proto-oncogene)
- Sall1 (spalt like transcription factor 1)
- Unk (unkempt family zinc finger)

Exact source: MP:0003722
